microRNA set: Ctsa
Species: Mus musculus
Database: miEAA, miRTarBase mature

microRNAs (20):
- mmu-miR-1195
- mmu-miR-139-5p
- mmu-miR-290a-5p
- mmu-miR-292a-5p
- mmu-miR-3076-3p
- mmu-miR-3082-5p
- mmu-miR-3089-5p
- mmu-miR-338-3p
- mmu-miR-339-5p
- mmu-miR-3470b
- mmu-miR-34a-5p
- mmu-miR-34b-5p
- mmu-miR-34c-5p
- mmu-miR-449a-5p
- mmu-miR-449b
- mmu-miR-449c-5p
- mmu-miR-546
- mmu-miR-665-3p
- mmu-miR-759
- mmu-miR-804
